multiple intestinal atresia
Xenopus tropicalis, Alliance of Genome Resources disease annotations

An intestinal disease characterized by the presence of numerous atresic segments in the small and large intestines that has material basis in homozygous or compound heterozygous mutation in the TTC7A gene on chromosome 2p21.

Identifier: DOID:14671
Synonyms: familial intestinal polyatresia syndrome; FIPA; gastrointestinal defects and immunodeficiency syndrome 1; GIDID1; MINAT; multiple gastrointestinal atresias
Parent terms: is a autosomal recessive disease; is a intestinal atresia; is a Gastrointestinal defects and immunodeficiency syndrome
Evidence codes: IEA electronic annotation

Associated genes (1):
- ttc7a (tetratricopeptide repeat domain 7A): implicated via orthology, IEA based on TTC7A (Hsa)
